GO0051098 regulation of binding
Rattus norvegicus, miEAA, miRWalk GO mature

microRNAs (3):
rno-miR-146a-5p, rno-miR-23b-3p, rno-miR-29a-3p
